Organism: Homo sapiens
Source: Enrichr library PFOCR Pathways 2023
Set type: genes read from a pathway figure of a published paper
Resource: https://pfocr.wikipathways.org/

Genes (13):
- ATF2 (activating transcription factor 2)
- CDH1 (cadherin 1)
- FOS (Fos proto-oncogene, AP-1 transcription factor subunit)
- GRB2 (growth factor receptor bound protein 2)
- JUN (Jun proto-oncogene, AP-1 transcription factor subunit)
- SKI (SKI proto-oncogene)
- SMAD2 (SMAD family member 2)
- SMAD3 (SMAD family member 3)
- SMAD4 (SMAD family member 4)
- SMAD6 (SMAD family member 6)
- SMAD7 (SMAD family member 7)
- TAB1 (TGF-beta activated kinase 1 (MAP3K7) binding protein 1)
- XIAP (X-linked inhibitor of apoptosis)

Gene set: PMC7204005 F5
Study: PMC7204005
